# hypercalcemia

Organism: Homo sapiens
Source: Harmonizome dataset GeneRIF Biological Term Annotations
Set type: biological term
Association: gene-biological term associations from literature-supported statements describing functions of genes
Measurement: association by literature curation

Genes (18):
NSD1 WNT5A TCF3 CDC73 RET PTHLH AP2S1 TNFSF11 IL6 FGF23 SLC34A1 CALCA VEGFA CYP24A1 HLF MEN1 GNA11 CASR
